glial cell projection
Bos taurus, Gene Ontology annotations

A prolongation or process extending from a glial cell.

Identifier: GO:0097386
Parent terms: is a plasma membrane bounded cell projection
Child terms with annotated genes: astrocyte projection (5)
Aspect: cellular component
Evidence codes: IBA biological aspect of ancestor; IEA electronic annotation

Genes annotated directly (1):
- CNTF (ciliary neurotrophic factor): is active in, IBA

Genes annotated directly: located in, IEA (4):
- CRB1 (crumbs cell polarity complex component 1)
- FYN (FYN proto-oncogene, Src family tyrosine kinase)
- SCN7A (sodium voltage-gated channel alpha subunit 7)
- TMEM50A (transmembrane protein 50A)

Further genes annotated to more specific terms (5):
- MLC1 (modulator of VRAC current 1)
- ADGRG1 (adhesion G protein-coupled receptor G1)
- AQP4 (aquaporin 4)
- SLC7A11 (solute carrier family 7 member 11)
- CLCN2 (chloride voltage-gated channel 2)
